lysosomal transport (GO:0007041)
Caenorhabditis elegans, WormEnrichr library GO Biological Process AutoRIF Predicted zscore

Set type: genes predicted for the term from their co-expression with genes already linked to it

Genes (200):
C44H9.5, dop-5, olrn-1, pdfr-1, dmsr-8, F20D6.8, glt-4, camt-1, unc-73, dgk-5, nhr-88, tbc-14, vhp-1, dkf-2, dop-2, seb-3, C03H5.6, ser-3, gbb-2, egl-21, tig-2, dnbp-1, npr-16, ida-1, unc-9,
marc-5, frm-8, F54G2.1, tps-1, F19C6.3, dyn-1, F32B5.7, npr-10, srsy-2, fmil-1, lin-59, hif-1, pde-3, nep-11, aex-3, F21D12.3, unc-25, frpr-5, lgc-39, zfp-1, prhg-1, R05G6.10, mig-39, gbb-1, slo-2,
sma-9, trk-1, amt-3, ptp-3, nhx-4, lgc-56, npr-28, shw-1, H10E21.5, clp-4, unc-14, snt-4, clip-1, tub-2, daf-37, klp-4, tyra-3, aakg-1, madd-4, bug-1, ipla-2, T19D12.6, Y54G2A.26, egl-2, apt-9,
clh-2, scd-2, T12A7.2, kin-1, lev-10, DH11.5, gem-1, F21C10.3, pde-4, unc-10, glc-3, lst-6, par-1, rbf-1, unc-7, pll-1, lfi-1, trp-2, nrsn-1, lgc-58, tom-1, C34F6.10, saeg-1, M02E1.1, twk-2,
bam-2, jip-1, mpz-1, nhr-6, egl-8, rbc-1, ilcr-1, Y43F8C.3, egl-10, sipa-1, hda-4, kcnl-1, abts-3, slo-1, unk-1, daf-8, kvs-3, osm-1, exp-2, aakg-4, rimb-1, zfh-2, T04C9.1, F26F12.3, npr-18,
F28E10.1, R04E5.8, pad-1, K02A6.3, gar-2, unc-18, gpa-7, mfsd-6, lim-9, lin-18, sbt-1, cpna-5, ZC443.4, F46G10.2, K05F1.6, gpcp-1, daf-5, dlk-1, tpa-1, fbxl-1, rpm-1, egl-4, F10E7.9, kcnl-3, ncx-4,
unc-13, tax-6, ncr-1, R08F11.1, mgl-2, unc-43, nrx-1, cha-1, mnk-1, rgs-6, mgl-3, unc-103, gpr-158, B0546.3, unc-80, ckr-2, fbxa-24, acy-4, T28B11.1, msa-1, wdfy-3, pde-1, cest-26, lin-14, unc-16,
jnk-1, C26D10.6, syd-1, cdka-1, epg-5, T28D6.5, plc-1, nca-2, xbx-5, rege-1, unc-104, unc-2, qui-1, pitp-1, kcc-2, unc-79, cab-1, unc-53, akap-1, pkc-1, gcy-28, F28C1.3, pghm-1, acy-2, crim-1
